Organism: Homo sapiens
Source: miEAA, NPInter mature

microRNAs (1):
hsa-miR-106a-3p

microRNA set: RP11-221J22.1
